squamous cell carcinoma
Homo sapiens, Harmonizome dataset GWASdb SNP-Phenotype Associations

A carcinoma that derives_from squamous epithelial cells. (Human Disease Ontology, DOID_1749)

Link: http://jjwanglab.org/gwasdb/gwasdb2/gwasdb2/go_trait/HP:0002860
Set type: phenotype
Association: gene-phenotype associations by manual GWAS curation
Measurement: genetic association by data aggregation from genome-wide association and other genetic association studies

Genes (20):
APOE TOMM40 LPA LDLR DNAH11 LRFN2 HMGCR ABCG8 SLCO1B1 APOC1 PIP5K1B FBXO33 VWF FBXO11 USP34 CETP SLC17A8 ABCC2 PLCXD2 RELN
